Organism: Homo sapiens
Source: Harmonizome dataset GeneRIF Biological Term Annotations
Set type: biological term
Association: gene-biological term associations from literature-supported statements describing functions of genes
Measurement: association by literature curation

Genes (9):
- CA5A (carbonic anhydrase 5A)
- CPS1 (carbamoyl-phosphate synthase 1)
- GLUD1 (glutamate dehydrogenase 1)
- MMUT (methylmalonyl-CoA mutase)
- MSTN (myostatin)
- NAGS (N-acetylglutamate synthase)
- NFKB1 (nuclear factor kappa B subunit 1)
- OTC (ornithine transcarbamylase)
- SLC25A15 (solute carrier family 25 member 15)

Gene set: hyperammonemia
An increased concentration of ammonia in the blood. (Human Phenotype Ontology, HP_0001987)
